ISOFLUROPHATE
Homo sapiens, Probes & Drugs

Targets (19):
- ACHE (acetylcholinesterase (Yt blood group)): inhibitor; biochemical pActivity 5.22; drug target
- BCHE (butyrylcholinesterase): inhibitor
- BVRF2/BDRF1: inhibitor; covalent
- CFB (complement factor B): inhibitor; covalent
- CFD (complement factor D): inhibitor; covalent
- CLPP (caseinolytic mitochondrial matrix peptidase proteolytic subunit): inhibitor; covalent
- CTSA (cathepsin A): biochemical pActivity 5.0
- CUT1: inhibitor; covalent
- DEGP: inhibitor; covalent
- DPP4 (dipeptidyl peptidase 4): inhibitor; covalent
- ESTB: inhibitor; covalent
- F2 (coagulation factor II, thrombin): inhibitor; covalent
- GLPG: inhibitor; covalent
- IROE: inhibitor; covalent
- LRP1 (LDL receptor related protein 1): inhibitor; covalent
- PLA2G7 (phospholipase A2 group VII): inhibitor; covalent
- PRSS1 (serine protease 1): inhibitor; covalent
- PTGS2 (prostaglandin-endoperoxide synthase 2): biochemical pActivity 6.44
- UL26: inhibitor; covalent
